# MP_ABNORMAL_PHYSIOLOGICAL_RESPONSE_TO_XENOBIOTIC

Organism: Mus musculus
Source: MSigDB 2026.2.Mm, Mammalian Phenotype Ontology

any anomaly in the physiological or morphological changes induced by a compound foreign to living organisms such as changes in blood pressure, changes in hormone or protein levels or hypertrophy or hypotrophy of an organ

Members (490):
1700016L21Rik, A4galt, Abcb1a, Abcb6, Abcc1, Abcc10, Abcc2, Abcc9, Abcg2, Abl1, Ace, Ache, Acot11, Acvrl1, Adam17, Adam26a, Adamts18, Adcyap1, Adh5, Adora2a, Adora2b, Adrb1, Adrb3, Agtr1a, Agtr2,
Agxt, Ahr, Aifm1, Akt3, Alg13, Als2, Amfr, Ang, Ank2, Anxa1, Apba3, Apod, Aqp4, Aqp5, Arfip2, Arnt, Asah1, Asic3, Atf6, Atp1a3, B3gnt6, Babam1, Bag5, Bag6, Bche,
Bcl2l11, Best2, Blmh, Brca1, Bsnd, Btbd8, Cacna1a, Cacna1e, Capn1, Casp12, Casp3, Casp4, Casp6, Cast, Cat, Cckbr, Ccl2, Ccr2, Ccr5, Ccr7, Cd19, Cd1d1, Cd209a, Cd34, Cdadc1,
Cdh26, Cdk5r1, Cdkn1a, Cebpb, Ces1c, Cftr, Chd1l, Chrm1, Chrm2, Chrm3, Chrna2, Clcn1, Clcnkb, Clec4a4, Clec4d, Clec4e, Clock, Cnpy2, Cnr1, Col5a3, Cpa3, Cpb2, Cpxm2, Cradd, Crbn,
Creb3l3, Crlf2, Csf1, Cth, Cx3cl1, Cx3cr1, Cxcl16, Cygb, Cyp1a1, Cyp1a2, Cyp1b1, Cyp2e1, Cyp2f2, Cyp4b1, Dab2ip, Dclre1a, Dffa, Dmd, Dnah11, Dnase1, Dock2, Drd1, Drd2, Drd3, Dusp1,
Dusp13b, Echs1, Edil3, Eef2k, Egln3, Egr1, Eif2ak3, Eif2b5, Elane, Elfn2, En1, Ercc1, Ereg, Esr1, Esr2, F2rl1, Fads1, Faf1, Fah, Faim, Fam171a2, Fan1, Fanca, Fancd2, Fancf,
Fastk, Fcer1g, Fcmr, Ffar2, Ffar3, Ffar4, Fgf21, Fmc1, Folr1, Foxo3, Fpr2, Frzb, Fst, Fyn, Gabbr1, Gabbr2, Gabra1, Gabrg2, Gal, Gast, Gata1, Gatm, Gclm, Ghsr, Glp2r,
Gnai2, Gnaz, Gpbar1, Gpr26, Gpr37, Gpr55, Gpsm1, Grhpr, Gria2, Gria4, Grik4, Grin1, Grm2, Grm7, Grm8, Grn, Gsta3, Gstm1, Gstt2, Gt(ROSA)26Sor, Hgfac, Hnrnpab, Homer1, Hp, Hpca,
Hpcal1, Hprt1, Hrh3, Htr2c, Htr4, Htr7, Htra2, Htt, Hyou1, Ido1, Ier3, Ifng, Ifngr1, Ift122, Ighg1, Il10, Il12a, Il12b, Il17a, Il17c, Il1rl2, Il22, Il23a, Il23r, Il27ra,
Il33, Il36a, Il36rn, Il4, Il6, Il6st, Ilvbl, Ing4, Insr, Ip6k2, Irf1, Ivns1abp, Jam2, Jun, Kalrn, Kcna5, Kcne3, Kcnk2, Kcnn2, Kcnq3, Kdm1a, Kif13a, Kif26a, Kif4, Kit,
Klhl3, Klk8, Lancl1, Lat2, Lcn2, Lemd2, Lep, Letmd1, Lrrk2, Ltb, Lynx1, Maob, Map3k5, Map3k6, Map3k8, Mapk10, Mapk14, Mapk8ip1, Mapk9, Mbd4, Mbtps1, Mecom, Mgll, Mgmt, Mgst2,
Mir139, Mir144, Mir192, Mir21a, Mir22, Mir379, Mir425, Mir451a, Mlh1, Mmp12, Mmp7, Mmp9, Mpg, Mpig6b, Mpo, Mst1r, Mtdh, Mto1, Muc2, Mus81, Mutyh, Myd88, Myh11, Myh6, Myod1,
N4bp1, Nacc1, Naip1, Nalcn, Ncor2, Ndfip1, Ndnf, Nfe2l2, Nherf1, Nipsnap1, Nlrp6, Nmral1, Nod2, Nos1, Nos1ap, Nos3, Nox4, Npas4, Nppc, Npsr1, Npy1r, Npy2r, Nr1i2, Nr1i3, Nr3c1,
Nrg1, Ntrk2, Nts, Nwd1, Ociad1, Ogg1, Oprd1, Oprm1, Or55b4, P2ry13, Parg, Park7, Parp1, Pcsk1, Pdc, Pde8b, Peli1, Pfn4, Pglyrp1, Pglyrp2, Pglyrp3, Pglyrp4, Phf24, Pik3cb, Pla2g4a,
Pla2g5, Plau, Plce1, Plcl1, Plg, Plppr5, Pnpla6, Pofut2, Pomc, Pon1, Pparg, Ppp1r1b, Ppp1r9b, Pramel1, Prf1, Prima1, Prkab2, Prkcq, Prkdc, Prodh2, Psen1, Ptger1, Ptger3, Ptgs1, Ptgs2,
Ptk2, Ptpn22, Pvr, Rad54b, Rad54l, Rangrf, Rarg, Rasd1, Rassf5, Rbfox3, Ren1, Rgs4, Rhbdd1, Rhbdd3, Rhoj, Riox2, Rnf186, Rps6ka5, Ryr1, Ryr2, S1pr1, Sbspon, Sdc4, Selenov, Serpine1,
Setd7, Setx, Sirt2, Skil, Slc10a1, Slc12a3, Slc18a2, Slc19a1, Slc1a3, Slc22a1, Slc22a3, Slc22a6, Slc25a47, Slc26a1, Slc35e1, Slc47a1, Slc4a1, Slc4a8, Slc5a7, Slc6a2, Slc6a3, Slc6a4, Slco1b2, Slx4, Smad3,
Smarcal1, Smpd1, Snca, Sncg, Socs1, Sod1, Sod2, Sost, Sostdc1, Sphk2, Spp1, Srr, Srxn1, St3gal5, Stat1, Surf1, Taar1, Taar6, Tacr1, Tdp1, Tdp2, Tgfb1, Tgm2, Thpo, Tigar,
Tiparp, Tlr5, Tmbim6, Tmem175, Tnfrsf10b, Tnfrsf14, Tnfrsf1a, Tnfrsf1b, Tpmt, Tradd, Trappc2, Trim32, Trp53, Trp53inp1, Trp73, Trpa1, Trpc5, Trpv1, Tslp, Tusc2, Txnip, Tyrobp, Ucp1, Ucp2, Uimc1,
Upp1, Urah, Usp38, Utrn, Vasn, Vav2, Vdr, Wnk1, Wnk4, Wwp2, Xpo7, Yipf6, Zdhhc9, Zfp148, Zfp451

Exact source: MP:0008872
